# PHENMETRAZINE

Organism: Homo sapiens
Source: Probes & Drugs

Targets (4):
- ADRA1A (adrenoceptor alpha 1A): cellular pActivity 4.85
- SLC6A3 (solute carrier family 6 member 3): inhibitor; biochemical pActivity 4.59; drug target
- SLC6A2 (solute carrier family 6 member 2): inhibitor; biochemical pActivity 4.94
- HTR2B (5-hydroxytryptamine receptor 2B): cellular pActivity 4.64
